Organism: Homo sapiens
Source: Enrichr library Rummagene transcription factors
Set type: gene sets mined from supplementary tables of open-access papers
Resource: https://rummagene.com/

Genes (92):
- RPLP2 (ribosomal protein lateral stalk subunit P2)
- RPL21 (ribosomal protein L21)
- RPS26 (ribosomal protein S26)
- RPL39L (ribosomal protein L39 like)
- RPL29 (ribosomal protein L29)
- RPL17 (ribosomal protein L17)
- RPS27A (ribosomal protein S27a)
- RPL13 (ribosomal protein L13)
- LTN1 (listerin E3 ubiquitin protein ligase 1)
- RPS27 (ribosomal protein S27)
- RPL18 (ribosomal protein L18)
- RPS21 (ribosomal protein S21)
- RPS8 (ribosomal protein S8)
- RPS19 (ribosomal protein S19)
- RPL27A (ribosomal protein L27a)
- RPL10A (ribosomal protein L10a)
- RPS16 (ribosomal protein S16)
- RPSA2 (ribosomal protein SA 2)
- RPL36AL (ribosomal protein L36a like)
- RPLP1 (ribosomal protein lateral stalk subunit P1)
- RPL14 (ribosomal protein L14)
- RPS15 (ribosomal protein S15)
- RPS23 (ribosomal protein S23)
- RPL32 (ribosomal protein L32)
- RPL30 (ribosomal protein L30)
- RPS14 (ribosomal protein S14)
- RPS17 (ribosomal protein S17)
- RPL6 (ribosomal protein L6)
- RPS26P11 (ribosomal protein S26 pseudogene 11)
- RPS20 (ribosomal protein S20)
- RPL36 (ribosomal protein L36)
- RPL34 (ribosomal protein L34)
- RPLP0P6 (ribosomal protein lateral stalk subunit P0 pseudogene 6)
- NEMF (nuclear export mediator factor)
- RPS9 (ribosomal protein S9)
- RPL7L1 (ribosomal protein L7 like 1)
- RPL27 (ribosomal protein L27)
- RPL7A (ribosomal protein L7a)
- PELO (pelota mRNA surveillance and ribosome rescue factor)
- RPL35A (ribosomal protein L35a)
- RPS29 (ribosomal protein S29)
- RPL37A (ribosomal protein L37a)
- RPL3 (ribosomal protein L3)
- RPS10 (ribosomal protein S10)
- RPL26 (ribosomal protein L26)
- RPL31 (ribosomal protein L31)
- RPS11 (ribosomal protein S11)
- RPL11 (ribosomal protein L11)
- RPL8 (ribosomal protein L8)
- RPS5 (ribosomal protein S5)
- RPS18 (ribosomal protein S18)
- RPL23A (ribosomal protein L23a)
- RPS3A (ribosomal protein S3A)
- RPS6 (ribosomal protein S6)
- RPSA (ribosomal protein SA)
- RPL18A (ribosomal protein L18a)
- RPL26L1 (ribosomal protein L26 like 1)
- RPL5 (ribosomal protein L5)
- RPL13A (ribosomal protein L13a)
- RPS2 (ribosomal protein S2)
- RPL15 (ribosomal protein L15)
- RPL9 (ribosomal protein L9)
- RPL24 (ribosomal protein L24)
- RPL22 (ribosomal protein L22)
- RPL36A (ribosomal protein L36a)
- RPS24 (ribosomal protein S24)
- RPL7 (ribosomal protein L7)
- RPS15A (ribosomal protein S15a)
- RPL38 (ribosomal protein L38)
- RPL37 (ribosomal protein L37)
- RPS28 (ribosomal protein S28)
- RPS25 (ribosomal protein S25)
- RPL28 (ribosomal protein L28)
- HBS1L (HBS1 like translational GTPase)
- RPL4 (ribosomal protein L4)
- RPS27L (ribosomal protein S27 like)
- RPL23 (ribosomal protein L23)
- RPS3 (ribosomal protein S3)
- RPL39 (ribosomal protein L39)
- RPS4X (ribosomal protein S4 X-linked)
- RPS12 (ribosomal protein S12)
- RPL3L (ribosomal protein L3 like)
- RPS13 (ribosomal protein S13)
- RACK1 (receptor for activated C kinase 1)
- RPL10L (ribosomal protein L10 like)
- RPL19 (ribosomal protein L19)
- RPLP0 (ribosomal protein lateral stalk subunit P0)
- RPL22L1 (ribosomal protein L22 like 1)
- RPL37AP8 (ribosomal protein L37a pseudogene 8)
- RPL12 (ribosomal protein L12)
- RPS7 (ribosomal protein S7)
- ZNF598 (zinc finger protein 598, E3 ubiquitin ligase)

Set: PMC5504347-ncomms16056-s4.csv--Supplementary Data 3 Transcript Abundance Of ZNF598 Ribosomal Proteins And Genes Involved In The RQC Pathway ZNF598
Study: PMC5504347
